Gene set: SW900
Species: Homo sapiens
Database: Harmonizome dataset CCLE Cell Line Gene CNV Profiles
Set type: cell line
Association: gene-cell line associations by copy number variation of gene across cell lines
Measurement: copy number variation by microarray

High copy number (687):
R3HDM1, MIR4535, LOC284933, LINC01310, MIR3667HG, MIR3912, NPM1, GABRP, LINC01366, MIR378E, C5orf58, FOXI1, LCP2, QRFPR, KCNMB1, ABCA11P, LINC01085, ZNF518B, CLNK, FGF18, QDPR, CLRN2, DCAF16, NCAPG, MED28,
FAM184B, LINC01097, NKX3-2, LINC01096, MIR5091, ZBED11, SMIM20, CD38, BST1, FBXL5, FGFBP1, TAPT1, FGFBP2, TAPT1-AS1, CC2D2A, MIR4275, TBC1D19, STIM2, CCKAR, RBPJ, LGI2, SEL1L3, SEPSECS, SEPSECS-DT, PI4K2B,
CCDC149, DHX15, MIR573, PPARGC1A, SPDL1, ANAPC4, SLC34A2, ZCCHC4, EFCAB9, UBTD2, SH3PXD2B, MIR3138, ZBED4, BRD1, LOC90834, RAB3C, TLX3, RANBP17, LOC100505912, C1QTNF7, KCNIP4-IT1, PXDNL, ADGRA3, GBA3, HSP90AB2P,
SEPTIN7P9, LCORL, BOD1L1, RAB28, MIR572, HS3ST1, HSD17B7P2, DEFB131A, BNIP1, NKX2-5, STC2, LOC285593, SOD3, CPEB2, CPEB2-DT, RPL26L1, LOC100268168, ERGIC1, SNORA74B, ATP6V0E1, CREBRF, WDR1, CRELD2, PIM3, KCNIP1,
DRD5, MIR548I2, LAP3, BOD1, NEURL1B, LDB2, TAFA5, DUSP1, ALG12, GMCL2, HNRNPAB, PHYKPL, DSC2, DSC1, DSC3, FBXW11, PACRGL, SYT10, SLIT2-IT1, FLJ16171, MIR4634, C5orf47, CPEB4, NSG2, MSX2,
PROM1, SHISA3, PHOX2B, DRD1, SFXN1, HRH2, CPLX2, CLK4, ZNF354A, ZNF454, AACSP1, ZNF879, ZNF354C, ZFP2, GRM6, UGDH-AS1, RPL9, UGDH, SMIM14, LIAS, PDS5A, LOC401127, DTHD1, ARAP2, BEND4,
MIR4801, CCDC7, LIMCH1, KCNIP4, NWD2, YARS2, PKP2, LOC202181, CLTB, KIAA1191, ARL10, NOP16, HIGD2A, FGD4, RMND5B, NHP2, PROP1, RUFY1, HNRNPH1, PTTG2, ZNF354B, RNF44, FAF2, PGCKA1, MIR218-1,
FAM114A1, KLHL5, MIR574, KLB, RFC1, TMEM156, WDR19, H3-5, MAML1, CANX, TMEM33, SLC30A9, DCAF4L1, GRXCR1, B4GALT7, UCHL1, ATP8A1, SIMC1, DENND5B-AS1, AMN1, INSYN2B, ETFBKMT, DNM1L, N4BP3, RELL1,
TBC1D1, PGM2, CDHR2, LOC344967, TLR10, TLR6, TLR1, KLF3, KLF3-AS1, UBE2K, COL23A1, LTC4S, SQSTM1, MGAT4B, MIR1229, MRNIP, TBC1D9B, BICD1, RESF1, DDX41, PDLIM7, FAM193B, TMED9, DOK3, OCLN,
GUF1, GNPDA2, YIPF7, SNCB, MIR4281, EIF4E1B, DOCK2, TSPAN17, SLC34A1, PFN3, PRR7, GRK6, F12, PRR7-AS1, RGS14, LMAN2, DBN1, PCDH7, MAPK9, N4BP2, RASGEF1C, MIR340, MIR4802, RBM47, NSUN7,
RHOH, RNF130, CHRNA9, LOC643201, SPATA31J1, DENND5B, APBB2, ADAMTS2, LOC100507387, LOC100129055, GPRIN1, HK3, FGFR4, ZNF346, PRELID1, RAB24, MXD3, NSD1, ZNF285, FAM153CP, FCGR2B, UIMC1, GFPT2, PABPC1P2, INTS7,
HEIH, LINC00847, MGAT1, ZFP62, SINHCAF, FLJ13224, OR2Y1, FAM153B, SCGB3A1, FLT4, UNC5A, CNOT6, DTL, ACVR2A, KCTD8, ORC4, CBY3, TSPAN11, RGPD4, DDX11, DDX11-AS1, BTNL9, BTNL8, LYPD6, TRIM41,
MIR4638, SNORD96A, SNORD95, RACK1, PTCH1, TRIM52, RNF103-CHMP3, RMND5A, MMADHC, SLCO1B3, ZEB2-AS1, EPHA3, RND3, ARHGAP15, TRIM7, GABRA4, SLIT2, COX7B2, SLC25A35, RANGRF, HLA-H, TMEM51, LYPD6B, COMMD8, LINC00324,
AURKB, LYPD1, CNTROB, KIF5C, OR2V2, PFAS, TRAPPC1, CTC1, EPC2, SPDYE4, OR2V1, CCDC42, MIR4314, ALOX12B, ZRANB3, ALOX15B, GUCY2D, BTNL3, HES7, OR1D5, VAMP2, PER1, KYNU, ALOXE3, ARHGEF15,
MIR1253, TMEM107, MIR4521, BORCS6, KCNAB3, CHD3, LOC284023, SCARNA21, TEX41, CCDC74A, RNF222, RPL26, KRABD2, LOC100128288, SLCO1B7, CYB5D1, NAA38, KDM6B, TMEM88, RAB3GAP1, SENP3-EIF4A1, SNORA48, SNORA67, EIF4A1, SNORD10,
MAP3K19, CD68, MPDU1, SOX15, SENP3, TNFSF13, OR1D2, MFSD6L, ATP1B2, SLCO1B1, NLRP1, MYH10, LINC03124, CDRT15P3, ATP10D, AEBP2, WRAP53, RAP1GAP2, NDEL1, RPL29P2, PIK3R6, CCNT2, CCNT2-AS1, ACMSD, SAT2,
FXR2, MIR128-1, CLUH, PAFAH1B1, SHBG, TNFSF12-TNFSF13, TNFSF12, NLGN2, ZEB2, SPEM1, SPEM2, SLCO1A2, SLC35G6, POLR2A, CHRNB1, ZBTB4, TMEM102, FGF11, PDE3A, SLCO1C1, RAB6D, CFC1, LINC01120, PLSCR3, TMEM256-PLSCR3,
TMEM256, TNK1, CNGA1, NIPAL1, METTL16, TXK, PIK3R5, LOC100506393, SESTD1, SGSM2, ANKRD36, EFNB3, MNT, SLC2A4, NEURL4, ACAP1, EIF5A, GPS2, YBX2, SNORD91B, SRR, SNORD91A, TSR1, NTN1, YY1P2,
MIR3679, PLEKHB2, FAM168B, LINC00941, MIR4520-1, MIR4520-2, ALOX15P1, C17orf100, ARHGEF4, CELF4, SLC13A5, TMEM220, SCO1, MAGOH2P, ADPRM, GABRB1, PIRT, TMEM238L, FBXO39, CORIN, NFXL1, XAF1, SLC10A4, MIR4318, GABRG1,
KANK1, DNAH2, GPR148, AMER3, NXPH2, ZAR1, SPOPL, TXNDC17, MED31, ACADVL, MIR324, CLDN7, GABARAP, ELP5, DVL2, PHF23, CTDNEP1, MYH3, MYH4, MYH1, QTMAN, MYH2, CAPRIN2, IPO8, ECRG4,
UXS1, LOC100507600, MCM6, LCT, CXCR4, DARS1, LOC440910, POTEE, PLEKHA5, HNMT, KIAA0753, ALOX12P2, TEKT1, MYH13, TP53, GABRA2, TMPRSS2, MYH8, SLAIN2, DLG4, ASGR1, PHF6, HPRT1, TMEM163, PIMREG,
AIPL1, PITPNM3, LINC00898, UBXN4, CYP4F30P, RGPD3, SLC16A11, CLEC10A, ST6GAL2, DPH1, OVCA2, MIR132, MIR212, MIR4784, STX8, HIC1, LOC150776, TMTC1, IWS1, ERCC3, PROC, MAP3K2, CYP27C1, MIR4783, LOC284009,
RTN4RL1, NCK2, RAB6C, RAB6C-AS1, HS6ST1, LOC389033, LOC401010, GYPC, CDPF1, PLGLA, OCIAD1, MIR497, RNASEK-C17orf49, LOC100506713, MIR195, ALOX12, SLC16A13, BCL6B, RNASEK, BACC1, MIR497HG, ASGR2, LOC285000, SHISA6, UGGT1,
ACOXL, KCTD11, TMEM95, MIR3201, LDOC1, GBE1, FNDC3A, TSLIG2, CELSR1, GTSE1-DT, ZC3H8, TTC38, RGPD8, ZC3H6, PKDREJ, ZNF18, FBLN7, OCIAD2, DNAH9, GPR17, LIMS2, MYO7B, SFT2D3, DOCK10, BCL2L11,
POU3F3, GTSE1, TRMU, MIR320D2, STK10, MRPS9, MERTK, TMEM87B, MED15P9, CCDC74B, SMPD4, SAP130, POLR2D, AMMECR1L, MZT2B, TUBA3E, SLC20A1, FLJ42351, OVCH1, ANAPC1, MIR3183, IL1A, IL1B, IL38, IL36RN,
IL36A, IL36B, IL37, IL36G, MIR3619, GPR45, TGFBRAP1, MIR22, TLCD2, MIR22HG, TIMM22, SCARF1, PRPF8, RILP, MYO1C, GRAMD4, KLHL42, DDX18, BHLHA9, WDR33, TTL, CHCHD5, POLR1B, SPANXC, LINC00632,
SOX3, CDR1, PPARA, SMG6, PRR34, PRR34-AS1, CERK, ROBO1, KCNJ8, MIRLET7B, MIR4763, SLC9A9, CWH43, SPANXB1, DPP10-AS1, FAR2P2, CKAP2L, LIMS1, FHL2, MIR744, SOWAHC, MIRLET7A3, SULT1C3, SERPINF1, PANTR1,
SERPINF2, WDR81, SLC43A2, CRK, TRARG1, LINC01114, LINC01102, LOC100287010, LINC00899, MZT2A, CCDC93, INSIG2

Low copy number (200):
PHF8, MYO18B, CRYBB2P1, MIR365B, MIR4725, SPECC1, MIR193A, SEZ6L, GRK3, SNORA70C, TLR4, MIR4724, KLHL32, LRRK1, WAPL, MIR346, LINC00858, GPR15LG, GHITM, LRIT2, LRIT1, CDHR1, WSCD1, LOC729911, EVI2A,
EVI2B, OMG, RAB11FIP4, HSD17B4, FLJ37201, KIF20B, LINC00865, IFIT5, OR5P2, RGR, CCSER2, NF1, MIR107, SLC16A12, PANK1, STAM, OPN4, GRID1-AS1, GLUD1, FAM25A, IFIT1, IFIT1B, IFIT3, IFIT2, PID1,
LOC339166, MMP16, ADIRF, MMRN2, SNCG, MIR4679-2, MIR4679-1, AGAP11, BMPR1A, FAS, FAS-AS1, SETBP1, LIPN, ANXA2, SEPTIN14P20, ANKRD22, MIR4678, MINPP1, ACTA2, STAMBPL1, LIPF, LIPJ, LIPM, OR51B5, LDB3,
MARCHF11, CH25H, RNLS, SHLD2, SPACA5, SPACA5B, OR4A47, OR4C3, PAPSS2, LIPA, AGBL2, FNBP4, OR4B1, OR4X2, OR4S1, OR4X1, LDLRAD4, FEM1A, MTCH2, C1QTNF4, KBTBD4, NDUFS3, PTPMT1, FAM180B, PAX5,
HS1BP3, TRIM51G, TRIM49B, OR4C45, NUP160, KLLN, ATAD1, LIPK, ZBTB20-AS1, SFMBT1, FOLH1, CFL1P1, MIR3973, FJX1, OR4C12, OR4C13, TRIM64C, RAG1, RAG2, TRAF6, CELF1, MIR5582, SNORD67, LOC100507205, MIR670,
MIR129-2, HNRNPKP3, LOC646813, API5, CSTPP1, NR1H3, ACP2, ARFGAP2, PACSIN3, DDB2, RAPSN, PSMC3, MADD, MYBPC3, TRIM44, LRP4-AS1, MIR4688, MDK, CHRM4, DGKZ, CREB3L1, C11orf96, SEC14L1P1, ACCS, MIR1343,
CD82, TTC17, ELF5, C11orf91, HSD17B12, FBXO3, SLC39A13, ZNF408, CKAP5, MIR3160-2, MIR3160-1, ACCSL, EXT2, CAT, FREY1, PEX16, LARGE2, SLC35C1, NAT10, LMO2, COMMD9, F2, ARHGAP1, MAPK8IP1, CRY2,
ALKBH3, ALKBH3-AS1, ALX4, CD44, APIP, KIAA1549L, IFTAP, PRODH, LRP4, SYT13, PAMR1, CAPRIN1, ATG13, PFKFB3, EHF, LINC02716, LOC221122, TP53I11, LOC100507384, HARBI1, AMBRA1, PDHX, SLC1A2, PTPRJ, PRDM11
